# abnormal maternal decidual layer morphology

Organism: Mus musculus (genes given as human orthologs)
Source: Harmonizome dataset MPO Gene-Phenotype Associations
Set type: phenotype
Association: gene-phenotype associations from phenotyping studies of knockout mice
Measurement: association by various assays depending on phenotype

any structural anomaly of the maternal uterine-derived portion of the placenta (Mammalian Phenotype Ontology, MP_0004256)

Genes (21):
SMCHD1, HCST, IFNGR1, PTP4A2, IL15, WNT6, LIF, AKT1, EGFR, ADM, ELAVL1, ITGB7, IL11RA, IL2RG, FBN1, CALCRL, COMT, IFNG, CR1L, CBS, TYROBP

Link: http://www.informatics.jax.org/searches/Phat.cgi?id=MP:0004256
